Organism: Bos taurus
Source: Gene Ontology annotations
Aspect: cellular component
Evidence codes: ISS sequence or structural similarity

Genes annotated directly (1):
- CRCP (CGRP receptor component): part of, ISS

GO term: DNA polymerase III complex
The DNA polymerase III holoenzyme is a complex that contains 10 different types of subunits. These subunits are organized into 3 functionally essential sub-assemblies: the pol III core, the beta sliding clamp processivity factor and the clamp-loading complex. The pol III core carries out the polymerase and the 3'-5' exonuclease proofreading activities. The polymerase is tethered to the template via the sliding clamp processivity factor. The clamp-loading complex assembles the beta processivity factor onto the primer template and plays a central role in the organization and communication at the replication fork.
Identifier: GO:0009360
Synonyms: DNA polymerase III holoenzyme complex
Parent terms: is a DNA polymerase complex
